# Influenza A virus (A/goose/Guangdong/1/1996(H5N1)) polymerase (gene: PB2)

Organism: Homo sapiens
Source: Enrichr library Virus-Host PPI P-HIPSTer 2020
Set type: human proteins that interact, or are predicted to interact, with a virus or viral protein
Resource: http://phipster.org/

Genes (9):
- BRCA1 (BRCA1 DNA repair associated)
- CDK2 (cyclin dependent kinase 2)
- CSNK2A1 (casein kinase 2 alpha 1)
- GRB2 (growth factor receptor bound protein 2)
- GSK3B (glycogen synthase kinase 3 beta)
- ITGA4 (integrin subunit alpha 4)
- YWHAG (tyrosine 3-monooxygenase/tryptophan 5-monooxygenase activation protein gamma)
- YWHAQ (tyrosine 3-monooxygenase/tryptophan 5-monooxygenase activation protein theta)
- YWHAZ (tyrosine 3-monooxygenase/tryptophan 5-monooxygenase activation protein zeta)
